Endosomal Sorting Complex Required For Transport (ESCRT)
Rattus norvegicus, Reactome, Enrichment Map gene sets

Identifier: 10185773
Note: members projected from human orthologs

Genes (30):
- Chmp7 (charged multivesicular body protein 7)
- Ubap1 (ubiquitin-associated protein 1)
- Stam2 (signal transducing adaptor molecule 2)
- Vps37d (VPS37D subunit of ESCRT-I)
- Chmp5 (charged multivesicular body protein 5)
- Chmp4c (charged multivesicular body protein 4C)
- Rps27a (ribosomal protein S27a)
- Hgs (hepatocyte growth factor-regulated tyrosine kinase substrate)
- Vps4b (vacuolar protein sorting 4 homolog B)
- Vps25 (vacuolar protein sorting 25 homolog)
- Chmp2a (charged multivesicular body protein 2A)
- Vps37c (VPS37C subunit of ESCRT-I)
- Vps37b (VPS37B subunit of ESCRT-I)
- Mvb12a (multivesicular body subunit 12A)
- Vps4a (vacuolar protein sorting 4 homolog A)
- Vps28 (VPS28 subunit of ESCRT-I)
- Chmp2b (charged multivesicular body protein 2B)
- Mvb12b (multivesicular body subunit 12B)
- Tsg101 (tumor susceptibility 101)
- Vps37a (VPS37A subunit of ESCRT-I)
- Vta1 (vesicle trafficking 1)
- Chmp3 (charged multivesicular body protein 3)
- Chmp6 (charged multivesicular body protein 6)
- Stam (signal transducing adaptor molecule)
- Vps36 (vacuolar protein sorting 36 homolog)
- Ubc (ubiquitin C)
- Ubb (ubiquitin B)
- Ubbl1 (ubiquitin B like 1)
- Chmp4b (charged multivesicular body protein 4B)
- Snf8 (SNF8 subunit of ESCRT-II)
